Organism: Caenorhabditis elegans
Source: WormEnrichr library GO Biological Process GeneRIF Predicted zscore
Set type: genes predicted for the term from their co-expression with genes already linked to it

Genes (200):
elt-3, lit-1, ptrn-1, sos-1, dex-1, W06F12.2, sdn-1, ric-3, nab-1, F52G3.1, fhod-1, ZK287.1, F26F12.4, hbl-1, T02E9.5, dmd-7, chts-1, unc-129, daf-19, B0286.1, gldi-4, noah-1, tmc-2, rho-1, flcn-1,
Y67D8C.9, atf-2, grdn-1, C05E11.3, dyf-19, fbxo-11.2, C11E4.6, ncx-3, dgn-1, scd-1, F35D2.3, wrk-1, kal-1, igcm-3, let-526, F53B3.5, irx-1, cey-1, ddr-1, set-19, somi-1, F48E3.2, skr-21, let-522, magu-4,
let-4, pptr-1, mab-20, hmr-1, F53A10.2, ncam-1, crb-1, plx-2, dpy-10, ark-1, nlr-1, Y53F4B.20, vab-23, twk-11, gei-13, C06E7.4, mig-15, noah-2, mig-10, C05A9.2, pqn-73, eat-16, jmjd-3.1, F26F12.3, C17H11.6,
toca-1, ftt-2, hrpa-2, F33G12.6, syd-2, pes-4, C14H10.2, cutl-28, cdh-9, ddr-2, unc-62, R03H10.2, dlg-1, rga-2, C02B10.3, osg-1, miz-1, C33D9.6, wrt-10, let-19, ccep-290, ldb-1, goa-1, sym-1, zag-1,
lron-11, sym-2, Y50E8A.5, T28F4.1, sup-12, ttbk-7, dsh-1, T28D6.4, syd-9, magu-2, elt-6, asd-2, atf-6, cwn-2, ptr-25, lrch-1, ptr-5, egl-46, F14B4.1, C16H3.3, apb-1, R148.5, rhgf-2, F57G12.1, lin-10,
ebax-1, plr-1, rig-1, W03G11.4, vab-3, dhcr-7, T13C2.3, hpk-1, F11D5.1, pros-1, cki-1, let-60, ceh-37, T04C12.1, dhs-29, hlb-1, obr-3, egl-30, sox-2, insc-1, ttyh-1, zfp-1, tag-278, F20C5.6, apl-1,
ham-2, F54E4.3, agr-1, bed-2, sup-37, T09B4.5, gpb-1, frm-2, ceh-20, nsy-4, gldi-7, ifa-3, F20D6.10, mec-8, ZC449.5, inx-5, tsp-14, pat-9, rrc-1, zig-10, casc-3, dpy-17, afd-1, syg-2, F56C9.8,
unc-6, nhr-91, ajm-1, W06H8.6, tsp-17, alg-1, K09F5.6, F57A8.1, faxc-1, ags-3, apg-1, ptb-1, dep-1, rsbp-1, C35E7.4, lin-17, ttx-1, dgk-2, ceh-34, aqp-2, B0353.1, F47G4.4, flh-2, T20F5.4, smp-1

Set: regulation of cellular component organization (GO:0051128)
